Organism: Aspergillus nidulans FGSC A4
Source: Gene Ontology annotations
Aspect: biological process
Evidence codes: IBA biological aspect of ancestor

Genes annotated directly (2):
- ANIA_03132 (putative Zn-dependent hydrolase/oxidoreductase family protein): involved in, IBA
- ANIA_10421 (MBL fold metallo-hydrolase): involved in, IBA

GO term: N-acylethanolamine metabolic process
The chemical reactions and pathways involving N-acylethanolamines. An N-acylethanolamine is an ethanolamine substituted at nitrogen by an acyl group.
Identifier: GO:0070291
Synonyms: N-acylethanolamine metabolism; NAE metabolic process; NAE metabolism
Parent terms: is a primary alcohol metabolic process
